Ubiquitin carboxyl-terminal hydrolase 13 (USP13)
Therapeutic Target Database, preclinical target

Gene: USP13
Synonyms: Deubiquitinating enzyme 13; Isopeptidase T-3; ISOT-3; Ubiquitin thioesterase 13; Ubiquitin-specific-processing protease 13
Class: Peptidase
EC number: EC 3.4.19.12
Function: Deubiquitinase that mediates deubiquitination of target proteins such as BECN1, MITF, SKP2 and USP10 and is involved in various processes such as autophagy and endoplasmic reticulum-associated degradation (ERAD). Component of a regulatory loop that controls autophagy and p53/TP53 levels: mediates deubiquitination of BECN1, a key regulator of autophagy, leading to stabilize the PIK3C3/VPS34-containing complexes. Also deubiquitinates USP10, an essential regulator of p53/TP53 stability. In turn, PIK3C3/VPS34-containing complexes regulate USP13 stability, suggesting the existence of a regulatory system by which PIK3C3/VPS34-containing complexes regulate p53/TP53 protein levels via USP10 and USP13. Recruited by nuclear UFD1 and mediates deubiquitination of SKP2, thereby regulating endoplasmic reticulum-associated degradation (ERAD). Also regulates ERAD through the deubiquitination of UBL4A a component of the BAG6/BAT3 complex. Mediates stabilization of SIAH2 independently of deubiquitinase activity: binds ubiquitinated SIAH2 and acts by impairing SIAH2 autoubiquitination. Has a weak deubiquitinase activity in vitro and preferentially cleaves 'Lys-63'-linked polyubiquitin chains. In contrast to USP5, it is not able to mediate unanchored polyubiquitin disassembly. Able to cleave ISG15 in vitro; however, additional experiments are required to confirm such data.

Drugs by highest clinical status
Preclinical: Spautin 1
